Gene list: cdh1
Organism: Homo sapiens
Source: Harmonizome dataset GeneRIF Biological Term Annotations
Set type: biological term
Association: gene-biological term associations from literature-supported statements describing functions of genes
Measurement: association by literature curation
cadherin 1, type 1, E-cadherin (epithelial). This gene is a classical cadherin from the cadherin superfamily. The encoded protein is a calcium dependent cell-cell adhesion glycoprotein comprised of five extracellular cadherin repeats, a transmembrane region and a highly conserved cytoplasmic tail. Mutations in this gene are correlated with gastric, breast, colorectal, thyroid and ovarian cancer. Loss of function is thought to contribute to progression in cancer by increasing proliferation, invasion, and/or metastasis. The ectodomain of this protein mediates bacterial adhesion to mammalian cells and the cytoplasmic domain is required for internalization. Identified transcript variants arise from mutation at consensus splice sites. [provided by RefSeq, Jul 2008] (NCBI Entrez Gene Database, 999)

Genes (84):
- AKT1 (AKT serine/threonine kinase 1)
- ANAPC1 (anaphase promoting complex subunit 1)
- ANAPC10 (anaphase promoting complex subunit 10)
- ANAPC2 (anaphase promoting complex subunit 2)
- ANAPC4 (anaphase promoting complex subunit 4)
- ANAPC5 (anaphase promoting complex subunit 5)
- ANKRD1 (ankyrin repeat domain 1)
- APC (APC regulator of Wnt signaling pathway)
- ARHGAP35 (Rho GTPase activating protein 35)
- AURKA (aurora kinase A)
- AURKB (aurora kinase B)
- AXIN2 (axin 2)
- BCL2 (BCL2 apoptosis regulator)
- CCND1 (cyclin D1)
- CD44 (CD44 molecule (IN blood group))
- CDH1 (cadherin 1)
- CDH13 (cadherin 13)
- CDH16 (cadherin 16)
- CDK2 (cyclin dependent kinase 2)
- CDKN2A (cyclin dependent kinase inhibitor 2A)
- CGN (cingulin)
- CHEK1 (checkpoint kinase 1)
- CKAP2 (cytoskeleton associated protein 2)
- CLDN4 (claudin 4)
- CLSPN (claspin)
- CTNNB1 (catenin beta 1)
- CTNNBIP1 (catenin beta interacting protein 1)
- CUL1 (cullin 1)
- DAPK1 (death associated protein kinase 1)
- E2F1 (E2F transcription factor 1)
- EGFR (epidermal growth factor receptor)
- EIF4A3 (eukaryotic translation initiation factor 4A3)
- FBXO5 (F-box protein 5)
- FHOD1 (formin homology 2 domain containing 1)
- FOXM1 (forkhead box M1)
- FZD9 (frizzled class receptor 9)
- FZR1 (fizzy and cell division cycle 20 related 1)
- GLI2 (GLI family zinc finger 2)
- GSN (gelsolin)
- HRH2 (histamine receptor H2)
- ID1 (inhibitor of DNA binding 1)
- IGF2 (insulin like growth factor 2)
- IGFBP3 (insulin like growth factor binding protein 3)
- IL6 (interleukin 6)
- ILK (integrin linked kinase)
- ITGA4 (integrin subunit alpha 4)
- ITGB1 (integrin subunit beta 1)
- KDM1A (lysine demethylase 1A)
- KLK10 (kallikrein related peptidase 10)
- LOXL2 (lysyl oxidase like 2)
- MAD2L1 (mitotic arrest deficient 2 like 1)
- MGMT (O-6-methylguanine-DNA methyltransferase)
- MIR100 (microRNA 100)
- MIR214 (microRNA 214)
- MIR25 (microRNA 25)
- MIR373 (microRNA 373)
- MLH1 (mutL homolog 1)
- MMP1 (matrix metallopeptidase 1)
- MMP3 (matrix metallopeptidase 3)
- MYC (MYC proto-oncogene, bHLH transcription factor)
- PTEN (phosphatase and tensin homolog)
- PTGS2 (prostaglandin-endoperoxide synthase 2)
- RASSF1 (Ras association domain family member 1)
- RB1 (RB transcriptional corepressor 1)
- RBX1 (ring-box 1)
- SALL1 (spalt like transcription factor 1)
- SALL4 (spalt like transcription factor 4)
- SFN (stratifin)
- SKP1 (S-phase kinase associated protein 1)
- SKP2 (S-phase kinase associated protein 2)
- SMARCA4 (SWI/SNF related BAF chromatin remodeling complex subunit ATPase 4)
- SMURF1 (SMAD specific E3 ubiquitin protein ligase 1)
- SNAI1 (snail family transcriptional repressor 1)
- TACC3 (transforming acidic coiled-coil containing protein 3)
- TGFBR2 (transforming growth factor beta receptor 2)
- TIMP3 (TIMP metallopeptidase inhibitor 3)
- TLR9 (toll like receptor 9)
- UPF1 (UPF1 RNA helicase and ATPase)
- USP37 (ubiquitin specific peptidase 37)
- VDR (vitamin D receptor)
- VEGFA (vascular endothelial growth factor A)
- WNT2 (Wnt family member 2)
- YBX1 (Y-box binding protein 1)
- ZEB1 (zinc finger E-box binding homeobox 1)
